Organism: Homo sapiens
Source: Enrichr library Rare Diseases AutoRIF ARCHS4 Predictions
Set type: genes associated with a disease
Resource: https://amp.pharm.mssm.edu/geneshot/

Genes (200):
ABCA2, ABR, ACAP3, ADAM11, ADGRB2, ADGRL1, ADORA1, AGAP2, AGAP3, AK5, APLP1, ARF3, ARHGEF11, ARHGEF25, ARL8A, ASPNAT, ATN1, ATP1A3, ATP2B2, ATP2B3, ATP6V0C, ATXN7L3, B3GAT1, BCL2L2, BRSK1,
BSN, CA11, CABP1, CADM3, CALM3, CAMK2A, CAMK2B, CAMK2N1, CAMKK2, CAMTA2, CASKIN1, CEND1, CHN1, CHRM1, CIC, CLIP3, CLSTN3, CNTNAP1, CPLX1, CPLX2, CPNE6, CRTC1, CTIF, DGKZ, DIRAS1,
DIRAS2, DNAJB2, DNAJC5, DNAJC6, DNM1, DYNLL2, EPB41L1, FAIM2, FAM131B, FAM163B, FAM168A, FBXL16, FBXO41, GABBR1, GABRD, GAS7, GDI1, GIT1, GNAO1, GNB1, GRIN1, GRINA, GSK3A, HCN2, HPCA,
HPCAL4, IDS, IGSF8, IQSEC1, IQSEC2, IQSEC3, ITPK1, JPH3, KCNA2, KCNC1, KCNC3, KCNH3, KCNJ4, KCNJ9, KCNQ2, KCNS1, KCNT1, KCTD2, KIAA0513, KIF1A, KIF3C, KIF5A, KIFC2, KLC2, KNDC1,
LGI3, LMTK3, LYNX1, MADD, MAP1A, MAP3K10, MAPK8IP1, MAPK8IP2, MAPK8IP3, MAPRE3, MINK1, MTSS2, MTURN, NACC2, NAPB, NCDN, NCS1, NDRG2, NDRG4, NGEF, NPTXR, NRGN, NRXN2, NYAP1, OLFM1,
PACSIN1, PAQR6, PDZD4, PHF24, PHYHIP, PI4KA, PIP5K1C, PKD1, PLEKHB1, PLEKHM2, PNMA8B, PPFIA3, PPFIA4, PPP1R9B, PPP2R2C, PPP3R1, PRKAR1B, PSD, RAB3A, RAB6B, RALGDS, RAP1GAP, RASGRF1, RIMS3, RP5-1187M17.10,
RPH3A, RUNDC3A, SBF1, SCAMP5, SCN1B, SEPTIN5, SIRPA, SLC12A5, SLC17A7, SLC1A2, SLC22A17, SLC25A23, SLC6A17, SLC6A7, SLC8A2, SNAP25, SNAP91, SNCB, SNPH, SPTAN1, SPTBN4, SRCIN1, STMN3, STX1A, STX1B,
STXBP1, SULT4A1, SV2B, SYN1, SYN2, SYNGR1, SYP, SYT7, TEF, THRA, TLE5, TMEM151B, TNK2, TNPO2, TOLLIP, TOM1L2, TPPP, TUBB4A, UNC13A, UNC5A, VAMP2, VSNL1, WBP2, YWHAG, ZER1

Set: X-linked mental retardation type Martinez
